Organism: Homo sapiens
Source: Harmonizome dataset DISEASES Text-mining Gene-Disease Association Evidence Scores
Set type: disease
Association: gene-disease associations from automated text-mining of biomedical literature
Measurement: association by text-mining

Genes (11):
RIMBP2, CD40LG, CD40, HAX1, CD276, CARD17P, CD79A, PRF1, CSF3, CHGA, ELANE

Gene set: cd40 ligand deficiency
A combined T cell and B cell immunodeficiency that is a X-linked immunodeficiency with hyperimmunoglobulin M (XHIM) affecting isotype switching and is caused by the absence of CD40 ligand which is normally expressed on activated CD4+ T cells. Individuals with this mutation are unable to switch from IgM to IgG, IgA and IgE. (Human Disease Ontology, DOID_0060022)
